GO term: negative regulation of cell proliferation involved in contact inhibition
Species: Gallus gallus
Database: Gene Ontology annotations
Description: Any process that stops, prevents or reduces the rate or extent of cell proliferation in response to cell density.
Identifier: GO:0060244
Parent terms: is a negative regulation of cell population proliferation; part of contact inhibition
Aspect: biological process
Evidence codes: IEA electronic annotation

Genes annotated directly (2):
- FAP (fibroblast activation protein alpha): involved in, IEA
- PAK1 (p21 (RAC1) activated kinase 1): involved in, IEA
